Disease: brain small vessel disease 4
Species: Saccharomyces cerevisiae S288C
Database: Alliance of Genome Resources disease annotations
Description: A brain small vessel disease characterized by schemic and/or hemorrhagic events in the brain that result in neurologic symptoms and deficits, progressive movement disorders, gait abnormalities, dysarthria, and cognitive decline that has material basis in homozygous or compound heterozygous mutation in the NIT1 gene on chromosome 1q23.
Identifier: DOID:0061234
Synonyms: BSVD4
Parent terms: is a autosomal recessive disease; is a brain small vessel disease
Evidence codes: IEA electronic annotation

Associated genes (1):
- NIT2 (deaminated glutathione amidase): implicated via orthology, IEA based on NIT1 (Hsa)
